Disease: herpes zoster
Species: Rattus norvegicus
Database: Rat Genome Database disease ontology annotations
Description: A viral infectious disease that results in infection located in nerve fiber, has material basis in Human herpesvirus 3 (Varicellovirus humanalpha3), which reactivates after appearing as chickenpox in childhood. The virus is transmitted by direct contact with the rash, which can develop into chickenpox in newly-infected individuals. The infection has symptom rash which is followed by blisters, has symptom headache, has symptom fever, has symptom malaise, has symptom itching, has symptom burning pain, and has symptom paresthesia.
Identifier: DOID:8536
Synonyms: herpes zona; shingles; zona; zoster
Parent terms: is a nervous system disease; is a Varicella Zoster infection
Evidence codes: ISO sequence orthology

Genes annotated directly (5):
- F2 (coagulation factor II, thrombin): treatment, ISO PMID:11449671
- Il10 (interleukin 10): ISO PMID:21954956
- Il2 (interleukin 2): ISO PMID:21954956
- Il4 (interleukin 4): ISO PMID:21954956
- Tnf (tumor necrosis factor): ISO PMID:21954956
